# WP41 GPCRs Other

Organism: Mus musculus
Source: miEAA, miRWalk Pathways mature

microRNAs (24):
mmu-miR-124-3p mmu-miR-26a-5p mmu-miR-541-5p mmu-miR-362-5p mmu-miR-466h-5p mmu-miR-324-5p mmu-miR-17-5p mmu-let-7b-5p mmu-miR-24-3p mmu-miR-19b-3p mmu-miR-34b-5p mmu-miR-125b-5p mmu-miR-297a-5p mmu-miR-136-5p mmu-miR-425-5p mmu-miR-326-3p mmu-miR-30e-5p mmu-miR-324-3p mmu-miR-181a-5p mmu-miR-301b-3p mmu-miR-149-5p mmu-miR-96-5p mmu-miR-7b-5p mmu-miR-9-5p
